GO term: UDP-alpha-D-glucose metabolic process
Species: Rattus norvegicus
Database: Gene Ontology annotations
Description: The chemical reactions and pathways involving UDP-alpha-D-glucose, a substance composed of alpha-D-glucose in glycosidic linkage with uridine diphosphate.
Identifier: GO:0006011
Synonyms: UDP-glucose metabolism
Parent terms: is a nucleotide-sugar metabolic process
Child terms with annotated genes: UDP-glucosylation (2)
Aspect: biological process
Evidence codes: IBA biological aspect of ancestor; IDA direct assay; IEA electronic annotation; ISO sequence orthology; ISS sequence or structural similarity

Genes annotated directly (3):
- Galt (galactose-1-phosphate uridylyltransferase): involved in, ISO
- Ugp2 (UDP-glucose pyrophosphorylase 2): involved in, IDA PMID:4374936; IDA PMID:6331395; IEA; IBA; 1 more
- Entpd5 (ectonucleoside triphosphate diphosphohydrolase 5): acts upstream of positive effect, ISS; ISO

Further genes annotated to more specific terms (2):
Uggt1 Uggt2
